Organism: Homo sapiens
Source: Enrichr library Rummagene transcription factors
Set type: gene sets mined from supplementary tables of open-access papers
Resource: https://rummagene.com/

Genes (234):
BIRC8, PRPS2, BEX4, KIF4A, C1GALT1C1, NDP, NDUFB11, INTS6L, MORC4, ERCC6L, PGK1, OCRL, DMD, DOCK11, BRWD3, ACOT9, FRMD7, SNX12, SASH3, BCORL1, AMOT, ZC4H2, APOO, F8, POLA1,
NHS, SLC7A3, CASK, UXT, ZC3H12B, PHF6, TCEAL3, RTL8A, MSL3, MBTPS2, BMX, IL13RA1, TRAPPC2, IGBP1C, ZNF185, PIM2, CA5B, RENBP, IDS, CTPS2, HDX, ATP11C, OGT, TENM1, APOOL,
SAT1, NXT2, TCEAL5, ZDHHC9, HPRT1, PDHA1, PIR, SLC9A7, IQSEC2, PLXNA3, UTP14C, ATP6AP1, MAP7D3, SH3KBP1, SH2D1A, PLP2, PRKX, SLC35A2, STK26, RLIM, DYNLT3, BEX3, BCAP31, PABIR3, MORF4L2,
SCML2, CHST7, MED12, USP11, HUWE1, MID2, AP1S2, FGD1, SLC38A5, FRMPD3, EFNB1, TCEANC, TXLNG, GLA, ABCB7, REPS2, ARMCX5-GPRASP2, MAGT1, TAB3, STARD8, XIAP, SYAP1, COX7B, GPR34, VSIG1,
ARHGEF9, UTP14A, ELK1, ZMAT1, IRAK1, AMER1, PDK3, GEMIN8, MID1IP1, PRKY, IGBP1, FANCB, RPS4X, PHKA2, PDZD4, LONRF3, KLF8, TBL1X, FAM3A, EBP, MTM1, USP9X, PRDX4, SLC6A8, PRPS1,
KIF4B, TMLHE, FUNDC2, CNKSR2, MAGEH1, PDZD11, MPP1, ABCD1, CYSLTR1, TCEAL8, SLC25A43, WAS, FTSJ1, WDR45, RBM3, XKRX, NHSL2, TLR7, CUL4B, FHL1, TLR8, NAP1L2, SLC9A6, MOSPD1, ZRSR2,
ATG4A, NEXMIF, LAMP2, CSTF2, MAOA, CLCN4, RTL8C, TFE3, DNASE1L1, ARHGAP4, RPGR, ACSL4, KCNE5, CD40LG, DIAPH2, RPL39, TBL1Y, GDI1, ITM2A, TKTL1, CHM, KDM6A, ATP6AP2, ZRSR2P1, SLC16A2,
LAS1L, TCEAL9, BCLAF3, UBQLN2, FAM50A, OPHN1, GRIPAP1, APEX2, TCEAL1, EFHC2, CFP, L1CAM, YIPF6, RP2, GPRASP1, STAG2, TAF1L, UBE2A, BCOR, PQBP1, FGF13, RNF113A, VSIG4, ELF4, GPRASP2,
OTUD5, SOWAHD, RTL8B, USP51, SLC25A5, IKBKG, EDA, FOXO4, TAF1, CXCR3, NAP1L3, ARMCX5, NSDHL, RTL5, GPKOW, MBNL3, ARHGAP6, RAB33A, RAP2C, WDR44, GPR174, MOSPD2, FOXP3, RBMX2, IL2RG,
MAGED2, SSR4, TIMP1, SYN1, TSC22D3, RAB9A, CENPI, APLN, SMS

Set: PMC7806814-41598 2020 80145 MOESM4 ESM.xlsx-Sheet1-Supplementary Table S4 X-linked Genes Differentially Expressed In Response To LPS In Males Only IRF6
Study: PMC7806814
